histone deacetylase activity
Rattus norvegicus, Gene Ontology annotations

Removal of an acetyl group from a lysine residue in a histone.

Identifier: GO:0004407
Synonyms: histone deacetylase activity (NAD-independent)
Parent terms: is a protein lysine deacetylase activity; is a histone modifying activity
Child terms with annotated genes: histone deacetylase activity, NAD-dependent (6); histone H3K deacetylase activity (5); histone H4K deacetylase activity (4); histone deacetylase activity, hydrolytic mechanism (12)
Aspect: molecular function
Evidence codes: IBA biological aspect of ancestor; IDA direct assay; IEA electronic annotation; ISO sequence orthology; ISS sequence or structural similarity; TAS traceable author statement

Genes annotated directly (19):
- Atxn3 (ataxin 3): contributes to, IDA PMID:17079677
- Hdac1 (histone deacetylase 1): enables, IEA; ISS; IBA; ISO
- Hdac10 (histone deacetylase 10): enables, ISO
- Hdac11 (histone deacetylase 11): enables, IEA
- Hdac1l (histone deacetylase 1-like): enables, IEA; IBA
- Hdac2 (histone deacetylase 2): enables, IEA; ISO
- Hdac3 (histone deacetylase 3): contributes to, IDA PMID:17079677 | enables, IEA; ISO
- Hdac4 (histone deacetylase 4): enables, IEA; IBA; ISO
- Hdac5 (histone deacetylase 5): enables, IEA; IBA; ISO
- Hdac6 (histone deacetylase 6): enables, ISO
- Hdac7 (histone deacetylase 7): enables, TAS PMID:12711221; ISS; ISO
- Hdac8 (histone deacetylase 8): enables, IEA; ISS; IBA; ISO
- Hdac9 (histone deacetylase 9): enables, ISO
- Mier1 (MIER1 transcriptional regulator): contributes to, IEA; ISO
- Mier2 (MIER family member 2): contributes to, IEA; ISO
- Mta2 (metastasis associated 1 family, member 2): enables, IEA; ISO
- Sirt1 (sirtuin 1): enables, IEA; ISO
- Sirt2 (sirtuin 2): enables, ISS; ISO
- Suds3 (SIN3A corepressor complex component SDS3): contributes to, ISO

Shown not to apply (2):
- Hdac9 : enables, ISO
- Mier3 (MIER family member 3): contributes to, ISO

Further genes annotated to more specific terms (4):
Sirt3, Sirt5, Sirt6, Sirt7
